Disease: GAND syndrome
Species: Xenopus laevis
Database: Alliance of Genome Resources disease annotations
Description: An autosomal dominant intellectual developmental disorder that is characterized by global developmental delay apparent from infancy, with motor delay and moderate to severely impaired intellectual development and that has material basis in an autosomal dominant mutation of the GATAD2B gene on chromosome 1q21.3.
Identifier: DOID:0070048
Synonyms: autosomal dominant intellectual developmental disorder 18; autosomal dominant mental retardation 18; autosomal dominant non-syndromic intellectual disability 18; GAND; MRD18; SEVERE INTELLECTUAL DISABILITY-POOR LANGUAGE-STRABISMUS-GRIMACING FACE-LONG FINGERS SYNDROME
Parent terms: is a autosomal dominant intellectual developmental disorder
Evidence codes: IEA electronic annotation

Associated genes (2):
- gatad2b.S (GATA zinc finger domain containing 2B S homeolog): implicated via orthology, IEA based on GATAD2B (Hsa)
- gatad2b.L (GATA zinc finger domain containing 2B L homeolog): implicated via orthology, IEA based on GATAD2B (Hsa)
